Abnormal T Cell Proliferation MP:0005094
Mus musculus, Enrichr library MGI Mammalian Phenotype Level 4 2024

Set type: genes associated with a phenotype
Resource: http://www.informatics.jax.org/

Genes (27):
- Rhoh (ras homolog family member H)
- Cd3g (CD3 antigen, gamma polypeptide)
- Ighm (immunoglobulin heavy constant mu)
- Jak3 (Janus kinase 3)
- SLFN12
- Stat4 (signal transducer and activator of transcription 4)
- Smad3 (SMAD family member 3)
- Cd247 (CD247 antigen)
- Fyn (Fyn proto-oncogene, Src family tyrosine kinase)
- Cd81 (CD81 antigen)
- Il7r (interleukin 7 receptor)
- Fas (Fas cell surface death receptor)
- Gfi1 (growth factor independent 1 transcription repressor)
- Crlf2 (cytokine receptor-like factor 2)
- Il15ra (interleukin 15 receptor, alpha chain)
- Cd74 (CD74 antigen (invariant polypeptide of major histocompatibility complex, class II antigen-associated))
- Lat (linker for activation of T cells)
- Traf5 (TNF receptor-associated factor 5)
- Fasl (Fas ligand)
- Rgs2 (regulator of G-protein signaling 2)
- Il2 (interleukin 2)
- Dok1 (docking protein 1)
- Cd86 (CD86 antigen)
- Irf1 (interferon regulatory factor 1)
- Malt1 (MALT1 paracaspase)
- Itgb2 (integrin beta 2)
- Satb1 (special AT-rich sequence binding protein 1)
